# signal sequence receptor activity

Organism: Arabidopsis thaliana
Source: Gene Ontology annotations
Aspect: molecular function
Evidence codes: IBA biological aspect of ancestor

Binding to a signal sequence, a short stretch of amino acids found in a protein that acts as a signal for its proper localization in the cell.

Genes annotated directly: enables, IBA (4):
SCY1, AT1G78720, AT2G34250, SCY2

Further genes annotated to more specific terms (15):
- AT1G75760 (ER lumen protein retaining receptor family protein)
- AT2G21190 (ER lumen protein retaining receptor family protein)
- AKR2 (ankyrin repeat-containing protein 2)
- AT1G19970 (ER lumen protein retaining receptor family protein)
- AT3G25160 (ER lumen protein retaining receptor family protein)
- AT4G38790 (ER lumen protein retaining receptor family protein)
- ERD2B (endoplasmic reticulum retention defective 2B)
- PEX7 (peroxin 7)
- AT2G43640 (Signal recognition particle, SRP9/SRP14 subunit)
- ATHSRP54A (signal recognition particle 54 kDa subunit)
- AT3G09860 (actin T1-like protein)
- AT5G61970 (signal recognition particle-related / SRP-like protein)
- AT1G48900 (Signal recognition particle, SRP54 subunit protein)
- AT5G49500 (Signal recognition particle, SRP54 subunit protein)
- ERD2

Identifier: GO:0005048
Parent terms: is a molecular_function
Child terms with annotated genes: peroxisome signal sequence receptor activity (1); chloroplast targeting sequence receptor activity (2); endoplasmic reticulum signal sequence receptor activity (5); ER lumen protein retrieval receptor activity (7)
